Disease: Abnormality of the cerebellum
Species: Homo sapiens
Database: DisGeNET, curated associations
UMLS: C1866129
Class: Finding

Associated genes (5):
- MN1 (MN1 proto-oncogene, transcriptional regulator): score 0.30; GENOMICS_ENGLAND; 1 papers
- PACS2 (phosphofurin acidic cluster sorting protein 2): score 0.30; GENOMICS_ENGLAND; 1 papers
- OXR1 (oxidation resistance 1): score 0.30; GENOMICS_ENGLAND; 0 papers
- LNPK (lunapark, ER junction formation factor): score 0.30; GENOMICS_ENGLAND; 1 papers
- LHX4 (LIM homeobox 4): score 0.30; GENOMICS_ENGLAND; 1 papers
